GO term: cytoskeletal protein binding
Species: Canis lupus familiaris
Database: Gene Ontology annotations
Description: Binding to a protein component of a cytoskeleton (actin, microtubule, or intermediate filament cytoskeleton).
Identifier: GO:0008092
Parent terms: is a protein binding
Child terms with annotated genes: actin binding (347); tropomyosin binding (11); tubulin binding (324); myosin binding (46); vinculin binding (5); kinesin binding (27); troponin C binding (4); ankyrin binding (13); spectrin binding (15); filamin binding (8); troponin I binding (3); troponin T binding (2); titin binding (4); telethonin binding (6); dynactin binding (10); actinin binding (24); tau protein binding (7); FATZ binding (4); talin binding (1)
Aspect: molecular function
Further genes annotated only to more specific terms: 723
Evidence codes: IBA biological aspect of ancestor; IEA electronic annotation

Genes annotated directly (1):
- ANK3 (ankyrin 3): enables, IBA

Genes annotated directly: enables, IEA (48):
- DIAPH3 (diaphanous related formin 3)
- MYO19 (myosin XIX)
- LSP1 (lymphocyte specific protein 1)
- SPEF1 (sperm flagellar 1)
- FRMD3 (FERM domain containing 3)
- EPB41L4A (erythrocyte membrane protein band 4.1 like 4A)
- LOC609816 (protein pitchfork-like)
- DUSP3 (dual specificity phosphatase 3)
- LOC611691 (protein pitchfork-like)
- EPB41L2 (erythrocyte membrane protein band 4.1 like 2)
- PTPN3 (protein tyrosine phosphatase non-receptor type 3)
- LGALS7B (galectin 7B)
- PKD2 (polycystin 2, transient receptor potential cation channel)
- TOR1A (torsin family 1 member A)
- ACTN2 (actinin alpha 2)
- CTNNA1 (catenin alpha 1)
- EZR (ezrin)
- PKD2L1 (polycystin 2 like 1, transient receptor potential cation channel)
- LOC100687983 (annexin A2-like)
- MSN (moesin)
- FARP1 (FERM, ARH/RhoGEF and pleckstrin domain protein 1)
- MYLIP (myosin regulatory light chain interacting protein)
- FRMD5 (FERM domain containing 5)
- KIF3A (kinesin family member 3A)
- SLC4A1 (solute carrier family 4 member 1)
- CORO1A (coronin 1A)
- B4GALT1 (beta-1,4-galactosyltransferase 1)
- RDX (radixin)
- FARP2 (FERM, ARH/RhoGEF and pleckstrin domain protein 2)
- EPB41L1 (erythrocyte membrane protein band 4.1 like 1)
- TNNC1 (troponin C1, slow skeletal and cardiac type)
- SLC8A1 (solute carrier family 8 member A1)
- NF2 (NF2, moesin-ezrin-radixin like (MERLIN) tumor suppressor)
- EPB41L4B (erythrocyte membrane protein band 4.1 like 4B)
- A0A8I3P130
- EPB41 (erythrocyte membrane protein band 4.1)
- CACNA1D (calcium voltage-gated channel subunit alpha1 D)
- MYPN (myopalladin)
- MYH14 (myosin heavy chain 14)
- CALD1 (caldesmon 1)
- LDB3 (LIM domain binding 3)
- PTPN4 (protein tyrosine phosphatase non-receptor type 4)
- PACSIN2 (protein kinase C and casein kinase substrate in neurons 2)
- EPB41L3 (erythrocyte membrane protein band 4.1 like 3)
- ANXA2 (annexin A2)
- EPB41L5 (erythrocyte membrane protein band 4.1 like 5)
- TTN (titin)
- DES (desmin)
